# Oligo_50, allen brain

Organism: Homo sapiens
Source: Human Reference Atlas ASCT+B tables
Organ: allen brain
References: Siletti, Kimberly et al. 2022. "Transcriptomic diversity of cell types across the adult human brain." bioRxiv. https://doi.org/10.1101/2022.10.12.511898; https://doi.org/10.1101/2022.10.12.511898

Gene markers (2):
- PTCSC3 (papillary thyroid carcinoma susceptibility candidate 3)
- SLC5A11 (solute carrier family 5 member 11)

Located in: hypothalamus
